# PMC9196635-Table1.docx-0-ALX3 ALX3

Organism: Homo sapiens
Source: Enrichr library Rummagene transcription factors
Set type: gene sets mined from supplementary tables of open-access papers
Resource: https://rummagene.com/

Genes (22):
- MYO15A (myosin XVA)
- NDRG1 (N-myc downstream regulated 1)
- ESPN (espin)
- CIB2 (calcium and integrin binding family member 2)
- KITLG (KIT ligand)
- USH1G (USH1 protein network component sans)
- PDZD7 (PDZ domain containing 7)
- SNAI2 (snail family transcriptional repressor 2)
- TNC (tenascin C)
- TIMM8A (translocase of inner mitochondrial membrane 8A)
- MARVELD2 (MARVEL domain containing 2)
- RPGR (retinitis pigmentosa GTPase regulator)
- GJB1 (gap junction protein beta 1)
- IL13 (interleukin 13)
- PROK2 (prokineticin 2)
- SIX5 (SIX homeobox 5)
- DIAPH1 (diaphanous related formin 1)
- COL9A1 (collagen type IX alpha 1 chain)
- COL1A1 (collagen type I alpha 1 chain)
- FGFR3 (fibroblast growth factor receptor 3)
- GRXCR1 (glutaredoxin and cysteine rich domain containing 1)
- OTOG (otogelin)

Study: PMC9196635
